Organism: Homo sapiens
Source: KEA3, STRING.bind library
Content: physical partners from STRING

Interacting proteins (43):
PLCB3, A1BG-AS1, PLCB1, RACK1, GJA1, MPDZ, PARD3B, PARD3, MYO3A, GNAQ, PATJ, MYO3B, AGPAT2, GRIA4, ITGB6, PLCB4, PLCB2, PLA2G4E, PLA2G4F, PLA2G4A, PLA2G4C, ITGB1, PRKCE, DLG5, AKAP5,
PRKCD, GNA11, ITGB7, ITGB8, ITGB3, PDZD2, PLA2G4B, ITGB4, SYT14, GNAZ, LNX1, ITGB5, PRKCQ, PDLIM5, PLA2G4D, PRKCB, PRKCA, PRKCH

Kinase: PRKCG (protein kinase C gamma)
